Organism: Rattus norvegicus
Source: Gene Ontology annotations
Aspect: biological process
Evidence codes: ISO sequence orthology

Genes annotated directly (3):
- Hoxa1 (homeobox A1): acts upstream of or within, ISO
- Hoxb1 (homeo box B1): acts upstream of or within, ISO
- Mafb (MAF bZIP transcription factor B): acts upstream of or within, ISO

Further genes annotated to more specific terms (1):
Egr2

GO term: rhombomere 5 development
The process whose specific outcome is the progression of rhombomere 5 over time, from its formation to the mature structure. Rhombomeres are transverse segments of the developing rhombencephalon. Rhombomeres are lineage restricted, express different genes from one another, and adopt different developmental fates. Rhombomeres are numbered in anterior to posterior order.
Identifier: GO:0021571
Parent terms: is a rhombomere development
Child terms with annotated genes: rhombomere 5 morphogenesis (1)
